# cell migration involved in gastrulation

Organism: Homo sapiens
Source: Harmonizome dataset GO Biological Process Annotations 2015
Set type: biological process

The migration of individual cells within the blastocyst to help establish the multi-layered body plan of the organism (gastrulation). For example, the migration of cells from the surface to the interior of the embryo (ingression). (Gene Ontology, GO_0042074)

Genes (13):
- AMOT (angiomotin)
- LRP5 (LDL receptor related protein 5)
- NODAL (nodal growth differentiation factor)
- TBXT (T-box transcription factor T)
- LRP6 (LDL receptor related protein 6)
- RIC8A (RIC8 guanine nucleotide exchange factor A)
- FGF8 (fibroblast growth factor 8)
- EPB41L5 (erythrocyte membrane protein band 4.1 like 5)
- NCKAP1 (NCK associated protein 1)
- CER1 (cerberus 1, DAN family BMP antagonist)
- MIXL1 (Mix paired-like homeobox)
- MEGF8 (multiple EGF like domains 8)
- SOX17 (SRY-box transcription factor 17)

Link: http://amigo.geneontology.org/amigo/term/GO:0042074
